ArsR+ – Diamide Stress iModulon
Bacillus subtilis 168, iModulonDB, dataset nicolas

Regulator: [ArsR]  or  [YodB]  or  [SigA  and  CtsR]  or  [SigA  and  CsoR]
Function: Detoxification in response to: oxidative protein damage, arsenic, catechol, copper, toxic quinones
Category: Multi-Purpose
Overlap with the known regulon: precision 47%, recall 28%
Method: independent component analysis of an RNA expression compendium
Expression variance explained: 1.00%

Member genes:
- S76 (new_211769_211858): intergenic region
- yceK (BSU_02970): unknown [Transcription]
- hxlR (BSU_03470): [SW|MarR family|MarR/DUF24 family] transcription activator [Transcription]
- mtlD (BSU_03990): mannitol-1-phosphate 5-dehydrogenase [Carbohydrate transport and metabolism]
- S144 (new_490527_490638_c): independent transcript
- ydeP (BSU_05290): [SW|MarR family|MarR/DUF24 family] transcription regulator [Transcription]
- S185 (new_576099_576163_c): 5'UTR of ydeP
- ydgI (BSU_05660): unknown [Energy production and conversion]
- ydgJ (BSU_05670): unknown [Transcription]
- catD (BSU_08230): unknown [Function unknown]
- catE (BSU_08240): catechol 2,3-dioxygenase [Function unknown]
- fabHB (BSU_10170): beta-ketoacyl-acyl carrier protein synthase III [Lipid transport and metabolism]
- clpE (BSU_13700): AAA unfoldase, ATPase subunit of the [[protein|8C5B14FE5E03427F9A598C75D4081FA0D6696299]]-[[protein|CB06A70DE7462CEB7AF5D8C28943C878DD56DE1A]] protease [Post-translational modification, protein turnover, and chaperones]
- S492 (new_1437728_1437978_c): 5'UTR of clpE
- S496 (new_1442102_1442346_c): 3'UTR of ykvN
- ykvN (BSU_13760): [SW|MarR family|MarR/DUF24 family] transcription regulator [Transcription]
- S736 (new_2096129_2096321_c): intergenic region
- azoR1 (BSU_19230): azoreductase [Lipid transport and metabolism]
- S972 (new_2655000_2655301_c): intergenic region
- arsC (BSU_25780): arsenate reductase [Signal transduction]
- arsB (BSU_25790): arsenite exporter [Inorganic ion transport and metabolism]
- yqcK (BSU_25800): unknown [Amino acid transport and metabolism]
- arsR (BSU_25810): transcription repressor ([SW|ArsR family]) [Transcription]
- copA (BSU_33500): copper transporting ATPase [Inorganic ion transport and metabolism]
- S1283 (new_3443530_3443612_c): intergenic region
- copZ (BSU_33510): copper transport protein, metallochaperone [Inorganic ion transport and metabolism]
- yvbT (BSU_33980): unknown
- S1304 (new_3487818_3487895_c): 5'UTR of yvbT
- ywnB (BSU_36620): unknown [Function unknown]
- hypR (BSU_40540): [SW|MarR family|MarR/DUF24 family] transcription regulator HypR
